Relations of Homo sapiens KIF7 in curated interaction databases, through Pathway Commons

KIF7 interacts with ACTL6A (IntAct/BioGRID) [PMID 26496610]; AGBL4 (BioGRID) [PMID 36674791]; AMOT (BioGRID) [PMID 34079125]; ANAPC2 (BioGRID) [PMID 34079125]; APC (IntAct/BioGRID) [PMID 26496610]; ATG16L1 (BioGRID) [PMID 37689310]; BBS4 (IntAct/BioGRID) [PMID 26496610]; BICD1 (BioGRID) [PMID 28718761]; BICD2 (BioGRID) [PMID 28718761]; BRPF3 (BioGRID) [PMID 31753913]; C1QTNF1 (BioGRID) [PMID 33961781]; CAPN12 (BioGRID) [PMID 33961781]; CCDC14 (BioGRID) [PMID 34079125]; CCDC18 (IntAct/BioGRID) [PMID 26496610]; CCDC61 (IntAct/BioGRID) [PMID 26496610]; CCDC77 (IntAct/BioGRID) [PMID 26496610]; CCDC8 (BioGRID) [PMID 24711643]; CENPJ (BioGRID) [PMID 24613305]; CEP128 (IntAct/BioGRID) [PMID 26638075]; CEP131 (IntAct/BioGRID) [PMID 26496610]; CEP135 (IntAct/BioGRID) [PMID 26638075, 34079125]; CEP290 (IntAct/BioGRID) [PMID 26638075]; CEP63 (IntAct/BioGRID) [PMID 24613305, 26638075, 35709258]; CEP72 (IntAct/BioGRID) [PMID 26496610]; CEP89 (IntAct/BioGRID) [PMID 26638075].
KIF7 interacts with CINP (IntAct/BioGRID) [PMID 28514442, 33961781]; CLEC16A (BioGRID) [PMID 36538041]; CNTRL (IntAct/BioGRID) [PMID 26638075]; DCTN1 (BioGRID) [PMID 34079125]; DGCR2 (BioGRID) [PMID 33961781]; DISC1 (BioGRID) [PMID 33961781]; DLL1 (BioGRID) [PMID 33961781]; DOCK6 (IntAct/BioGRID) [PMID 26496610]; DYNLRB2 (IntAct/BioGRID) [PMID 27173435]; EGLN3 (IntAct/BioGRID) [PMID 26972000]; EMSY (IntAct/BioGRID) [PMID 26496610]; ENTR1 (BioGRID) [PMID 29395067]; EPB41L3 (IntAct/BioGRID) [PMID 26496610]; FAM120C (BioGRID) [PMID 29395067]; FAM184A (BioGRID) [PMID 33957083]; FGL2 (IntAct/BioGRID) [PMID 26186194, 28514442, 33961781]; FLII (BioGRID) [PMID 33961781]; FXR2 (IntAct/BioGRID) [PMID 21653829]; GARRE1 (BioGRID) [PMID 29395067]; GATA4 (BioGRID) [PMID 35182466]; GLI1 (IntAct/BioGRID) [PMID 25609649]; GLI2 (IntAct/BioGRID) [PMID 19549984, 19592253, 19666503, 33961781, 35140242]; GLI3 (IntAct/BioGRID) [PMID 19549984, 35140242]; GMPS (IntAct/BioGRID) [PMID 26496610]; H2BC9 (IntAct/BioGRID) [PMID 30021884].
KIF7 interacts with HNRNPH1 (BioGRID) [PMID 26760575]; HOOK2 (IntAct) [PMID 34882091]; HSPG2 (IntAct/BioGRID) [PMID 26496610]; IMPACT (IntAct/BioGRID) [PMID 26496610]; IMPDH2 (BioGRID) [PMID 34079125]; KIAA0753 (IntAct/BioGRID) [PMID 26638075]; KRT16 (BioGRID) [PMID 33961781]; KRT18 (BioGRID) [PMID 34079125]; KRT19 (BioGRID) [PMID 34079125]; KRT38 (BioGRID) [PMID 33961781]; KRT8 (BioGRID) [PMID 34079125]; LATS1 (BioGRID) [PMID 34079125]; LGALS3BP (IntAct/BioGRID) [PMID 28514442, 33961781]; LNX1 (BioGRID) [PMID 29121065]; LRRCC1 (IntAct/BioGRID) [PMID 28514442, 33961781]; LURAP1 (BioGRID) [PMID 33961781]; LZTS2 (IntAct/BioGRID) [PMID 28514442, 29395067, 33961781]; MAD2L1 (BioGRID) [PMID 33961781]; MAP3K4 (IntAct/BioGRID) [PMID 26496610]; MAPRE3 (BioGRID) [PMID 34079125]; MED4 (IntAct/BioGRID) [PMID 25281560]; MEX3B (BioGRID) [PMID 29395067]; MINDY4 (BioGRID) [PMID 29795372]; MPZL1 (IntAct/BioGRID) [PMID 26496610]; MTMR4 (BioGRID) [PMID 28675297].
KIF7 interacts with N4BP3 (IntAct/BioGRID) [PMID 26496610]; NDC80 (BioGRID) [PMID 34079125]; NEFM (IntAct/BioGRID) [PMID 28514442, 33961781, 34079125]; NIN (BioGRID) [PMID 28718761]; NINL (IntAct/BioGRID) [PMID 26638075, 28718761]; NR3C1 (BioGRID) [PMID 31182584]; NRDC (IntAct/BioGRID) [PMID 26496610]; NUF2 (BioGRID) [PMID 33961781]; NUP155 (BioGRID) [PMID 34079125]; NUP62 (BioGRID) [PMID 33961781]; ODF2 (IntAct/BioGRID) [PMID 26638075]; P4HA2 (IntAct/BioGRID) [PMID 28514442, 33961781, 35271311]; PARD3 (BioGRID) [PMID 34079125]; PATL1 (BioGRID) [PMID 29395067]; PCM1 (IntAct/BioGRID) [PMID 26496610, 26638075, 34079125]; PFN1 (BioGRID) [PMID 34079125]; PHLDB2 (IntAct/BioGRID) [PMID 26496610]; PIBF1 (IntAct/BioGRID) [PMID 26496610]; PKHD1 (BioGRID) [PMID 34079125]; PLEKHA4 (BioGRID) [PMID 31091453]; PNMA2 (BioGRID) [PMID 33961781]; POLR2C (BioGRID) [PMID 34079125]; PPFIA1 (BioGRID) [PMID 33961781]; PRPH (BioGRID) [PMID 34079125]; PTPN22 (IntAct/BioGRID) [PMID 27880917].
KIF7 interacts with PTPRU (BioGRID) [PMID 28675297]; PXN (BioGRID) [PMID 34079125]; RAB11FIP2 (IntAct/BioGRID) [PMID 26496610]; RAB28 (IntAct/BioGRID) [PMID 27173435]; RALBP1 (IntAct/BioGRID) [PMID 28514442, 33961781]; RBBP8 (IntAct/BioGRID) [PMID 26496610]; RBM14 (BioGRID) [PMID 35271311]; RET (BioGRID) [PMID 26496610, 26638075, 34079125]; SAMD4B (BioGRID) [PMID 29395067]; SASS6 (BioGRID) [PMID 34079125]; SAV1 (IntAct/BioGRID) [PMID 24255178]; SEPTIN10 (BioGRID) [PMID 34079125]; SLC39A10 (IntAct/BioGRID) [PMID 26496610]; SMTN (IntAct/BioGRID) [PMID 26496610]; SPICE1 (IntAct/BioGRID) [PMID 26638075]; SQSTM1 (BioGRID) [PMID 34079125]; SSX2IP (IntAct/BioGRID) [PMID 26496610, 26638075]; STAMBP (IntAct/BioGRID) [PMID 26496610]; STIL (BioGRID) [PMID 34079125]; STX11 (IntAct/BioGRID) [PMID 28514442, 33961781]; SYNE3 (BioGRID) [PMID 34079125]; TAF8 (IntAct/BioGRID) [PMID 26496610]; TANK (IntAct/BioGRID) [PMID 30561431]; TBC1D31 (IntAct/BioGRID) [PMID 26496610]; TNFAIP6 (BioGRID) [PMID 33961781].
KIF7 interacts with TNIK (IntAct/BioGRID) [PMID 32707033]; TPTE2 (IntAct/BioGRID) [PMID 27880917]; TRIM36 (BioGRID) [PMID 34079125]; TRIM66 (BioGRID) [PMID 31753913]; USP15 (BioGRID) [PMID 33961781]; USP22 (IntAct/BioGRID) [PMID 19615732, 33961781]; VIM (BioGRID) [PMID 34079125]; VPS33A (BioGRID) [PMID 29778605]; YWHAG (IntAct/BioGRID) [PMID 28514442, 33961781]; YWHAH (IntAct/BioGRID) [PMID 28514442, 33961781]; ZFP36 (BioGRID) [PMID 29395067]; ZNF263 (IntAct/BioGRID) [PMID 28514442, 33961781]; ZNF331 (IntAct/BioGRID) [PMID 28514442, 33961781]; ZNF460 (BioGRID) [PMID 33961781]; ZNF74 (BioGRID) [PMID 33961781]; ZNF785 (IntAct/BioGRID) [PMID 28514442, 33961781]; ZRANB1 (BioGRID) [PMID 33853758]; ZUP1 (BioGRID) [PMID 29576527].